Factor: EHMT2 (euchromatic histone lysine methyltransferase 2) (part 4 of 4)
Species: Homo sapiens
Database: GTRD 20.06
Method: at least one ChIP-seq meta-cluster of the factor in the promoter, -1000 to +100 bp from the transcription start site

Bound genes, continued:
PPFIA4 PDCD7 CLCA4-AS1 RILP RPL12P34 DNAJB4 CHLSN FAM86B3P CRTC1 CXCL3 DGCR8 UBFD1 ENSG00000272762 AC015871.4 SLC1A1 SHCBP1 CDNF UBE2Q1 PYURF GOLGA2 LOC124900500 OSER1 CUL9 UNC119 TMEM145
HELZ SAMMSON TBC1D19 AL161937.1 GPC5 CNIH3 ENSG00000233730 ARHGEF1 AL356361.2 STT3A CZIB-DT MECP2 AC022364.1 NCOA5 ARC ENSG00000235943 STIM2 TRIM3 CCDC38 AHRR PPP4R1 RASSF1-AS1 SEC1P AIMP1 AC138932.5
IL12B SLC3A2 WDR87 SLC25A39 IFIH1 PPP5D1P ENSG00000235879 EFTUD2 AC096564.2 HEXA SVBP SDHAF2 TRMT1 PTPN23 DEPDC1B ENSG00000255376 CYB561D1 CENPQ AC004771.3 DUSP22 SLAIN1 KLHL10 PBLD RFX2 MLXIPL
HRH4 SH3RF1 MROH1 PGAM1P3 MIR130AHG MYH10 LOC100507250 PVT1 ZNF101 PCNP MSANTD3 ENSG00000224479 AC011473.1 PON2 AC068418.1 ARL3 KCNH3 ORAI2 SGSM2 EMB GTPBP1 CIPC BMS1P1 NKIRAS1 FRG1HP
LIFR-AS1 ZNF175 RNA5SP18 MTSS2 RCBTB2 BAG6 TRMT44 STK32B IMPA2 SLC25A26 MYC ANKRD55 GALNT8 ENSG00000268173 DCAF1 SYT17 IFNWP19 RAB4B FCMR RHPN1 DLL1 ZNF74 AC015795.1 PRKCH MIR4453HG
SYTL1 AGRN PGAP2 LYPD5 CACNA2D1 CDCA2 RFC4 ENSG00000230478 MEMO1 AGPAT1 AMDHD2 DEPDC1-AS1 TRIB3 CDR2 LINC01962 ZNF367 AL118558.3 SNX27 ENSG00000259652 RNU7-47P CANT1 ASAP1 C12orf75 C17orf75 PHKG2
MT-ND4L BRINP2 COX20 NCS1 ENSG00000267334 GRIA2 ENSG00000231441 BNC2 SNORA18 VPS33B PKNOX1 INKA1 DORIP1 KLF6 ADD1 PCED1A GTF2I EPM2A CDK9 GPAM DISC1-IT1 GNA11 ENSG00000259235 ARL5A KLHL7
STAU1 ENSG00000253919 RN7SL615P AL672277.1 ANO3 LINC01056 PKP4 TREH AC140725.1 TANGO2 CCL3-AS1 RPL10 CES2 LOC100996437 ZNF165 PM20D2 AC106872.5 ARFGAP3 PPP1R7 MIER2 HCG18 ENSG00000251526 HAUS8 PCK1 ADAMTS14
PTPRS GPRIN3 SLC35F2 RWDD4 ENSG00000253633 PRKACA PLS3 PRANCR CKAP5 SNX2 CELP RCN2 GLUD1P2 LY86-AS1 MOCS2-DT NEO1 NEURL4 ERMARD COG7 RNU2-37P MSANTD2-AS1 HIVEP1 INTS6 CEP15 FOXK2
HACD3 RNU6-386P NET1 NKAIN4 LNCOC1 KMT2C AL513285.1 SCPEP1 PTGES2-DT PDZRN3 UVRAG CIDECP1 UBE2Q2 FAM169A INTU CLDN10-AS1 ZIC4 GORASP2 MED15 RBM15 AFDN DBP STX16 ENSG00000226352 ENSG00000255145
UFM1 PDS5A SCRN3 CDK10 HORMAD1 C19orf12 CCND3 C1orf74 AC067930.1 ADGRL2 ACSL1 ENSG00000229567 ADAM22 RNU6-9 CELF4 GRHL1 TMEM214 MED9 TMEM198 SPAST AFF4-DT AP001437.1 AC040914.1 SNAP25 AMN1-AS1
BX323046.1 PIAS3 LMNA PANK3 TTLL12 ZMYM5 MIA2 AC009126.1 SH3BP5 AP000350.5 LOC124904890 JRK MIR4470 METTL2B EML6 LPGAT1-AS1 ORMDL3 ENSG00000271576 LOC124900380 DPF2 ENSG00000229090 DLAT FBXO32 AC008734.2 ST6GALNAC2
SLC22A2 RPL7A ENSG00000244036 CCT4 RN7SL571P TMED2 AC012073.1 MAP4 ENSG00000213904 GCFC2 EML1 COASY PACRGL ST6GAL2 ZC3H6 MOB1A MAPT VCPKMT UTRN GOLPH3L CEP19 TJP3 CACNB1 EPHA5-AS1 TFIP11-DT
ENSG00000234261 GDAP1L1 MCTS2 RPL7L1 TST LINC03064 CHMP7 LOC100420647 AL355001.2 SLC2A2 ZC3H14 MIR3181 PPP2R3B OFD1P17 NADK2 SDHAP2 PRKAG1 LACTB2 ENSG00000270604 RSAD1 GAA ENSG00000232486 COMMD3-BMI1 RNF14 UTP23
BRI3 SNORD100 GOSR1 OASL PDCD6IP ZNF443 CEP41 RAD23A ENSG00000229097 TAS1R1 LINC00680 FMN2 LINC03065 STARD10 ENSG00000223595 CDK16 ENSG00000200091 HOXC-AS1 TMCC1 UBE2A ZNF711 SIRAL1 ENSG00000231909 AC005342.1 CSGALNACT1
LINC02273 GPR78 LAMC3 FRG1 PLPP5 MRPL4 FMC1-LUC7L2 CIRSR P4HB DYRK3 SELENOO SIN3A ZMYM2 BBS9 ZNF775 TRIB1 ENSG00000228295 ENSG00000228252 VTN BBX AC008735.1 IL15 ENSG00000272721 PER1 RASSF8
VSIR RFC5 ENSG00000187103 ARHGAP26 ULK1 ALAS1 CPVL FCGR2A CDRT15P3 ZNF892 NUTM2A-AS1 PTAR1 PHC1 METRN PACSIN2 WIZ ENSG00000169093 TMEM221 ID3 CNKSR3 RPL22 ENSG00000271298 PMFBP1 DCXR TENT5C-DT
ENSG00000226211 ITGA6 EIF3A DHX36 LOC124903670 DROSHA POU1F1 GALT CFAP57 AL645608.8 NKILA RNF180 ZNF23 CASKIN1 SNRPA1 C17orf58 FRRS1 RWDD1 PIH1D1 AC008667.4 FIS1 FBXW7 KCNJ2 PRKCSH TIAM1
CEP57L1 MAEA DENND2B YWHAQ SLC52A2 WTIP SLC2A4RG MTND5P11 PRLHR SRI-AS1 BAP1 MOB1B ENSG00000256742 PTPRN2 COX5B NAA15 ENSG00000230024 TOP3A RNF207 MICOS13 IMPDH2 LINC01535 B9D1 AC078846.1 ZBTB7A
LIF-AS1 SLC16A3 SMAP1 AC023034.1 NICOL1 SLC22A15 ZCCHC17 ENSG00000201640 RAB4A FRG1BP SETDB2 PTMA DRC9 PA2G4 TDG AC121757.1 ENSG00000280331 MEN1 UBXN4 RNU6-1286P ENSG00000267059 LINC02168 ENSG00000230910 MTMR11 MIR4795
PRELID3B ZIC3 BSG LCT-AS1 NID2 SLC12A2-DT UBE2V2 TOB2 PCLO TRAF3IP2-AS1 CCDC66 FTLP19 ATP6V1G1 CCND1 MAP2K6 ATP5F1D DENR CLASP2 SLC39A4 ST13 PPP2R5B APRT ENSG00000229016 RNA5SP293 ETNK2
DCAF6 MAPK10 ENSG00000272459 RPL18A Z93241.1 HIRA MIR4757 PCDHAC1 REPS2 TESMIN SAT1-DT EFL1 CABLES2 PPM1G HTR3B IDNK ENSG00000267322 ENSG00000245910 RFESD WFDC8 NBPF1 CYP20A1 ERCC6 CCR10 SENP8
MED22 GIT2 RASL11B PRKAB1-AS1 ENSG00000237945 SACS ARNT ENSG00000240489 FCRLB CRLS1 WDR18 DOCK2 EXOSC8 DHX15 CCDC61 ZBTB40 CROCCP2 PRRC2A DCTN4 AL133346.1 PIMREG UBA3 ENSG00000230185 MMRN2 TBX2
HSPA5-DT RAB3C LINC03002 LINC00857 DNTTIP1 MCOLN1 HSPB6 EEFSEC KIF3C PRXL2A MED13L SLC17A5 NEXMIF PRSS37 FAM219B ENSG00000213478 SNHG7 FBXL19 STAT4-AS1 PRDX4 ENSG00000233246 KCNIP2-AS1 SPPL2B AC097065.2 NISCH
ENSG00000268744 GOSR2 ZDBF2 TESK1 TUBD1 YAF2 RMP64 CWF19L2 KCNIP3 ENSG00000259080 RCHY1 AC022098.4 ARL6IP6 ASAP2 GJC1 ABCB6 TCIRG1 MRPS11 PHGDH PLOD2 PATZ1 CDK13 PIWIL4-AS1 MTFMT CFAP96
CAPNS1 MFF-DT SDR42E1 ENSG00000272053 SEL1L3 DYNC1I1 NR2F2 FYRD1 CEP85 PHACTR2 ENSG00000186184 OXSR1 ENSG00000272647 PCBD1 ANKRA2 AC107027.3 SH3BP1 MRPL3 CAB39L MRPL46 RAD51AP1 RPUSD4 AL139288.1 RN7SKP254 CDIPTOSP
CWF19L1 RPS19 ENSG00000236277 PARPBP DAP3 R3HCC1 FAM86JP ENSG00000253912 YPEL5 MICALL2 IGLVV-58 PLEKHA3 ENSG00000178636 NOP9 MYLK MKNK1 TSLIG2 ARID4B HSF4 LZTR1 PLG NTMT2 ENSG00000230955 BAIAP2 PRDX2
ENSG00000236255 CTSL MPP1 ENSG00000237263 LHFPL5 TRIB2 ENSG00000283590 ENSG00000272894 ENSG00000270136 ENSG00000239831 NBN XPO7 MBD2 MAGEB2 LMCD1 SELL CST6 ADK POLR2K AC134772.1 RNF139 LINC01285 ABI3BP CDCA7 SMIM14-DT
ENSG00000125514 CCT7 USP53 ZNF747-DT AL157944.1 ENDOD1 TENT5A TDRD7 ENSG00000220804 ENSG00000272562 ENSG00000228956 ISL1 LINC02872 SLC46A3 THEMIS2 P3H4 MDH2 MAPK14 NUP155 MAPK12 FBXW2 RRAGD TZMP1 TMEM30A-DT ACAD9
CLCN7 COQ6 ZNF594 CRYBA2 TIPE1 NMRAL1 SET MNT ENSG00000259943 CYP27C1 DOCK10 ENSG00000267778 CENPA CTNND1 MAIP1 ZNF143 CASP7 PARD3B E4F1 ENSG00000228814 MIR31HG AP5S1 CTSC AP001267.2 PAMR1
SPECC1 CLCN3 CHDH AC063943.1 KCNJ16 GPR39 MPZ MYRF PROS1 AC009309.1 HNRNPH3 SMIM14 AL022157.1 AC015813.1 POLR3E LINC02015 ERICH6-AS1 NELFCD SMG1P3 LATS1 FAM8A1 HNRNPA3 ASB7 MAPK8IP1 SLC14A2
ENTPD7 B4GALT1 METRNL CABIN1 ENSG00000264289 BCAS4 MIEF2 PNMA2 PTGES3L-AARSD1 MTND5P3 PIP4P2 ENSG00000249149 RESF1 LTBP3 LRRIQ3 SLC39A7 MED12L DARS1-AS1 AC004803.1 TDP2 ENSG00000239614 KCTD10 SRP68 ENSG00000261080 CNTNAP5
NR6A1 RNU6-137P SAMD12 FAHD2A FANCG COL14A1 AGFG1 TXNL1P1 PSMD13 MFAP3 ZNF321P SAMD10 AKT2 ADAM29 SEC22C COL24A1 ZNF148 STEAP3 LOXL3 FKTN-AS1 SPOCK3 AC015849.2 ADCY10 ELMO2 DPH7
CSNK1G3 TMEM258 RHPN1-AS1 SHOC1 ENSG00000236354 NUS1 AAK1 CPNE3 AC009041.1 UGT1A10 HIPK1 FILIP1 ENSG00000272086 ZFHX3-AS1 ENSG00000228624 ENSG00000223458 AL590822.1 AC010401.1 HDAC4-AS1 SYNJ1 EEF1D KIAA1328 CCDC141 LOC100421257 PMEL
DMXL2 TOR1AIP2 ADAM11 PTDSS1 SDHB GFOD3P MIR101-1 ZNF202 RPL37P12 TXLNB SLC22A11 LINC00858 LINC02774 ENSG00000267121 CNTNAP2 ENSG00000278113 PIGBOS1 AC068724.1 LINC02324 ENSG00000272104 TBX18 AL157904.1 IER5L APTX ENSG00000268061
APTR KDM5A ZNF100 DZIP3 LRRC19 MTCYBP14 CHURC1 ENSG00000270427 ZNF574 NMRK2 ENSG00000278941 PTP4A2 LOC124904403 EEA1 ERG28 SLC39A1 GOLGA7 DRC11 FAM43A TGFBR1 DDX20 HOOK1 CDC42BPB ZNF837 IL17RC
EBF3 EIF3H CCDC90B IFT74-AS1 ODF2L PAFAH1B1 CRYBG1 PHF8 DNM1L MIR4491 RNPC3 REEP1 SRSF11 ZNF721 MIR5583-1 LLGL1 TMEM35B TUT7 AC023669.1 EMC3 NAP1L1 ENSG00000232903 LIPT2-AS1 NDUFA5 TRIM41
KCNK5 KDM5B NDUFS5P1 RN7SL525P ARHGAP31-AS1 EMX2OS ENSG00000256646 IP6K1 ENSG00000245552 FBXL15 CARS1 PRR14L CHN1 ENSG00000245059 MSMP IKBKB ENSG00000255517 LOC101929488 HIPK3 MRPS28 JUN AC012363.1 CACNA2D4 AC092142.2 ATAD3A
ENSG00000236176 ZNF56P TMEM14EP KBTBD6 ISCU AC009163.7 MTNAP1 SCYL3 KPNB1 LIX1L NOD1 IQCH CETN3 LOC105274304 NANP SEC23IP SCUBE1-AS1 AL078581.3 KIF26A MIR6090 TEAD2 KRT18P23 PPP4C TTC13 TNNC2
ZNF407 BMPR2 PNPLA4 LRRC61 RITA1 TRAPPC6A ENSG00000225234 AKAP19 ATP6V1G1P2 RABEP2 TPM1 AP003119.3 RPS4X URB2 PFKP LZTS3 LOC124904917 TBXAS1 SMARCD2 PER2 NOM1 PYGB CDC37 BRINP3 DNAJC24
TCTN1 AC114271.1 SNHG12 MAP7D3 SPECC1L-ADORA2A RPS2P32 SUPT4H1 ENSG00000238059 TPP2 ENSG00000270673 ENSG00000279774 AC068790.4 SMG8 TMEM259 FIG4 ENSG00000242073 DYNC1LI2 FKBPL TMEM167A ENSG00000231916 AAR2 STIL DUTP3 USF1 THAP12P5
RRAGC ENSG00000271187 AC011445.2 GNB4 PARP8 SAXO2 ELOF1 UBE2E2 CSKMT CNDP2 ZNF593 AC020922.4 CXXC1 SYS1-DBNDD2 ENSG00000279886 TMEM63A RECK RNF19B DDX39B YME1L1 TSPAN12 FAM185A LOC124905065 WBP2 ZFHX3
SRRM1 BAIAP3 RN7SKP58 ENSG00000267471 AC126763.1 TAOK2 PRPF3 MIR6720 LOC100506235 BCKDHB SNORA16A TMEM25 ENSG00000227864 ENSG00000256128 USP6NL AP001596.1 RPS19P2 MIR548AL CSPP1 PPIL4 OXLD1 DENND1A AC139149.1 ENSG00000234819 ADAMTS9-AS1
GOPC LRCH3 AL513164.1 LRRC41 HORMAD2-AS1 ENSG00000219532 PCGF3-AS1 RPL38 GNPNAT1 LINC01409 APOA2 GRB2 NAB1 HAUS7 NOX1 AOX1 NR4A3 TSC1 PIDD1 DTX4 LINC00326 MIMS2 ENSG00000227969 KRR1 ENSG00000218173
SELENOM ENSG00000279650 TBC1D30 VMA22 ENSG00000259060 FAM204CP CKMT2 ENSG00000268870 WDR45B PCDH1 MYL5 STAM2 RPL27A MCU ASPHD1 CEP78 MIR633 LINC00427 M6PR CD46 EFCAB7 ENSG00000225427 SIPA1L1 H2BC17 SLC35D1
RGSL1 FOXD1 GABRA1 MYO9A OXR1 C11orf68 CDK2AP2 ENSG00000236646 MYH9-DT NUP93 MRPL33 AKAP11 TNFRSF10C HSCB LOC124900372 RNA5SP78 TBC1D22B WDSUB1 XRCC4 ENSG00000263809 MT-TA SYN3 JMJD7-PLA2G4B PAFAH1B2 ENSG00000244879
IGFLR1 STAT1 RNF34 ZNF346 CYB561A3 TTLL9 CCDC178 UBE2C GALM PRDM4 SH3KBP1 KMT5C SPMIP3P1 UCHL3 CRTAP AMZ2P1 SLC4A1AP RALBP1 DDIT4 ENSG00000179038 ENSG00000277602 TMT1B QRICH1 SORBS1 NBEAL1
HEMK2 SCAMP4 RNF149 SPAM1 DLG2 IDH1 PADI1 LRRFIP2 RAB7B ENSG00000264193 CTR9 ZDHHC7 CHMP6 STOX1 NSMCE2 FEM1A DKFZP434A062 SOX9-AS1 EPHA7 ARHGAP40 POLA2 ENSG00000261553 IDH1-AS1 ENSG00000141979 FAM3B
PPM1B BICRA-AS2 CEP83 PDE11A-AS1 SPAG7 ACOT7 ZFAND2B ABTB3 COG8 SNX10-AS1 AC022182.1 ENSG00000215105 MTND1P15 AGBL5-AS1 ANO2 CUEDC2 DHX58 AL009181.1 MT-TF SNRPD3 CELF3 AC084876.1 CBLL1-AS1 ZNF799 ENSG00000275688
GPRC5C THAP9 C11orf58 KIFC1 SARAF ENSG00000217801 RIOX2 ACTL6B ATPSCKMT PRKAG2 MED28 CDC26 RTN1 ENY2 GNB1 KLHDC8B XRCC5 RELL1 XIST PSMG3 LEMD2 CT66 VPS26A PWWP3A SRSF6
LINC00652 CKAP2L TSTD1 AC110767.1 LOC105369736 POLR3H ENSG00000111850 TXNDC11 CHI3L2 PRICKLE2-AS3 ELP4 CAT KBTBD7 DHX16 FGFRL1 HLA-DPA1 ZC3H12C PPP1R8 ENSG00000272734 UBE2F TRIM26 VMA12 SP140 DGAT1 UBOX5
PTPN13 MIR5588 TRAPPC9 NUDT21 AC015726.1 ADAMTSL5 FBXO8 NPAT IQGAP3 WAPL MIR590 ANKRD33BP1 NDUFA6-DT HIP1 ENSA ATP8B4 STAP2 LENG8 ENSG00000235424 ERMAP SRSF7 TCP1 CHMP3 SNAI1 TEX38
CANX PSMB8 AC091212.1 APLN FBXO34-AS1 MEGF8 AC090115.1 TRAJ32 PPFIBP1 STT3B ENSG00000250629 POU4F1 RPL31P27 ATP9B ADGRE2 DPYSL3 AC092813.2 BANP PATL2 CFAP95 SEC63 ZNF354C ZNF521 ENSG00000227438 CSRP1
C9 ENSG00000213526 AL354892.1 SLC36A1 ALB TRAM2 ENSG00000220412 SRRD ATP5IF1 CATSPERE MIR5696 PCYT1A ZDHHC6 RBM22 RPN1 SETD9 RPLP1P13 RAC1P8 AC098587.1 ZRANB3 UBN2 ZNF398 TCERG1 EIF2AK3 ENSG00000257327
AMD1 AL359694.2 MSI1 ENSG00000260992 SAMM50 ENSG00000241621 AC012360.2 MEGF9 LINC01748 RCAN1 ENSG00000226964 MTR ZNF692-DT ZNFX1 ENSG00000259522 SLC35B3 GATM NUCKS1 ENSG00000224505 SMIM7 PLEKHB2 MYO6 RNA5SP453 FAM131A INTS5
NKAP PHC2 GPNMB ENSG00000196826 GNAI3 BCAS2 HSPA5 SNORD101 ENSG00000271119 EML3 EIF3L ENSG00000267519 ANXA4 CKAP2-DT AK6 ENSG00000231150 TENM3 RAB34 ENSG00000133961 TP53INP2 ING2-DT BCLAF1 ADAM23 COL6A4P1 ENSG00000251131
ENSG00000244490 ENSG00000274605 AC107926.1 ARMCX2 MAGI2 PCCA MYOM3 STN1 AL158835.2 PHOSPHO2 BLTP3B PAIP2 ENSG00000224566 MTF2 BUB1 SNORA50C PRKAB1 DAPK1 TMEM218 AC023906.3 DEXI AGPS IFFO2 CTTNBP2NL RSPH3
PANK2 ZNF324B FAM222B ANXA2 HSPA4 WWOX KIAA0825 ENSG00000258101 MED16 MDH1B TCEAL9 ZNF569 TMEM53 EMC4 ENSG00000251209 RAB35 S100PBP LOC105377329 TMEM170A HID1 ARHGAP6 FBXO33 CAPNS1P1 APOOL BRD4
CCDC77 PREX1 NOSTRIN MRPL43 ZDHHC24 PYGO1 ENSG00000228067 MIR4473 RGL2 ENSG00000258253 INSYN2B PMAIP1 MTMR12 SNX30 SLC8A2 YBX1P7 TSSK3 ABCD3 AKR1D1 ENSG00000273712 C12orf76 CFAP95-DT PCSK6 MRPL47 LINC00242
AC051649.1 SNORD25 ASZ1 CSNK2A1 GAS2L1 TMEM45A COL9A1 KIAA1217 MARK1 TMEM179B SUPT7L MAPKAP1 RNF168 RNY1 TUBB2A PTPRK LINC01102 ENSG00000237193 OTUD1 ENSG00000227907 DISP3 ENSG00000283445 SLITRK5 JAK1 TOPAZ1
MIS12 AC104123.1 C1RL LRRC1 SNORA47 MRPL38 NDUFS4 GABPB2 ENSG00000238257 U6 AC093152.1 ARIH1 IPO11 ENSG00000261595 MARCKS TFRC AC053503.5 IPO9 IVNS1ABP CYP4V2 TM7SF2 AC126118.1 CD99L2 A1BG-AS1 CALCOCO1
ADCY4 PITPNM1 AC007250.1 ENSG00000226515 TP53I3 ZSWIM9 RTEL1 DDX47 TMEM8B PTGES2 RPP25 ARL5AP3 INKA2 CELF2-AS2 MCM4 TRNP1 LINC01600 TTC3 MSLN ADGRF3 BTK ANGPTL6 PDE11A H6PD TECPR1
PLPP4 ZNF227 TRMT9B C8orf48 TMEM271 UPP2 ENSG00000256861 SMURF2 SESTD1 ZCCHC24 CDCA3 EPC1 ISG20L2 ENSG00000267456 VCAM1 GAS6-DT GNAS DDX3X DRG2 DIAPH2 RASGEF1C ENSG00000236121 PCMTD1 ABCB8 LOC100420214
ORC3 TNK2 RN7SKP18 ENSG00000228044 MORN2 PPHLN1 ARHGAP24 AC135048.3 NRL HSF1 RSRC1 TMEM105 MT-TS1 ENSG00000227008 RPL10AP9 GRB10 ABCD4 KLHL27 MAGI1 RN7SL288P ZBED8L AK4 ENSG00000227398 RPF1 PIP5K1A
PGM5 RPS13P4 DPPA4 CCDC157 MANEA-DT GYS1 AFMID GPHB5 ENSG00000271251 PURA ZNF613 LINC02684 MEGF10 ENSG00000260170 PHF20L1 VAV3-AS1 CD83P1 PLK1 P4HA1 CASP6 AC026780.1 ABCE1 VTRNA1-2 PEPD LINC02366
CCDC80 LDHA KRT81 ZNF316 STK17B SNRNP200 NDNF SUFU PIGC BAX RAD51B NECTIN3 LOC124903852 NFS1 SLC22A4 MTRF1 NLN RGS7 NFIL3 SAMD4A EHD1 ZNF419 ATL3 AHI1 NMNAT1
AC009075.1 AC016556.1 SPART-AS1 FYCO1 KIAA1143 CYTH2 FAABTP C4orf33 ENSG00000279879 UQCRH ENSG00000261420 ZNF548 SLC41A2 MAP6D1 FAM133B PLSCR3 MTND3P9 NKAPD1 ENSG00000202360 WHR1 ENSG00000224144 PPP1R26 TANGO6 ZPLD1 MIR4500HG
TMEM68 ANKRD18FP BMS1 TMEM138 TTC12-DT LZTFL1 TCP11L2 NCOA3 DPY19L1 AC010424.3 SLC30A5 ENSG00000163602 LINGO1 MAP2K5 ENSG00000248209 EFNA3 MORN1 RPL35A WARS2 AP4S1 SSH2 RAD1 DPYD SACM1L RNU6-503P
PDCL2 ENSG00000236993 UBXN2A ZNF12 ENSG00000259349 LOC107984948 NYAP2 SLC61A1 HOXA1 MT1X EIF2B5 AC092675.2 RAC1 ENSG00000120709 APBB2 KLF5 POPDC1-AS1 KCNG1 ZNF385B LINC01299 CALD1 LOC105372295 TEDC1 NOL11 DOCK9
GTF2H3 ENSG00000204860 NDUFS7 MIR4692 ENSG00000223635 SGIP1 ZNF16 GOLGA1 BUD13 CTDSP2 SLF1 UBR3 MTRES1 ZNF606-AS1 NDUFA3 ATPAF1 MARCHF3 PEDS1 ITGA1 ITIH5 DNAAF9 ENSG00000158169 YBX1 PRKAR2A-AS1 TRAK2
ENSG00000230866 AC023509.3 FZD1 GUK1 TMEM144 TBC1D5 ULK3 VTRNA1-3 MTMR4 LOC124904808 CALCA CCN1 TALDO1 ENSG00000253966 SNORD43 CLEC4OP INO80C AFTPH ZYG11B ZNF621 CPE APLP1 CCSER2 TIMM9 ENSG00000279861
ZCCHC14 UNKL DESI1 DCBLD2 GRID1-AS2 SPATS2L IQCM GOLM1 ENSG00000227110 RPS29P25 AP001172.2 PLEK2 SIMC1 MAP3K14 SLC25A25 VLDLR KREMEN2 TFDP2 MAT2B PTK2B GS1-24F4.2 SNORA7A EIPR1 REX1BD WTAP
AARS2 NEIL1 ABCA2 STAM UBE2G1 SERBP1 ENSG00000260219 MT-ATP8 MTM1 VPS11 HRAS ENSG00000255439 CERS5 ISL2 PARD3 CPPED1 VPS51 SBK1 NEURL2 ENSG00000254762 ENSG00000253917 NMBR COX7A2 IFT70B ATF6
PRDM8 SPATA7 SIRT2 HMGCS1 GPR199P PLCL1 C8orf76 ENSG00000233108 ZHX3 ANP32A AC069213.1 TMEM175 EIF2AK1 RN7SL749P SLC11A2 MICA ZMYM6 SYBU ENSG00000259130 ENSG00000270719 TLR5 THSD1 CREBRF CYB5D1 ENSG00000196951
AC139530.1 ENSG00000274760 LHFPL4 AL035701.1 RTEL1-TNFRSF6B SFT2D3 GPRC5D-AS1 FOXD3 MTCL1 ENTPD3-AS1 CSTF3-DT GLT8D2 AL162400.1 RNU6-826P ENSG00000274827 AK2 ATP13A4 VWA5B2 AC099811.5 METTL21A ACTN3 ENSG00000198211 GAS6 ENSG00000145979 FAM88B
ZNF768 ZNF605 TPK1 MILIP ENSG00000263020 ENPP2 H3-3A KDM2A PPP2R5C KANSL1L ZNF410 ENSG00000270761 AFF3 MTND6P4 LINC02432 ZFHX2 GGH ITGA2 GBA1LP TTC23 TMBIM4 MICAL3 ITPR2 BCORL1 BOK
ENSG00000259467 TOP2B MAP7 ENSG00000243686 ENSG00000140650 PPP2R3A BRME1 TSKU CORO7 ADGRB2 DECR1 ENSG00000227946 CFTR-AS2 NDE1 SPATA17 NCAPH MRM1 CCDC9B C11orf71 RN7SKP244 CDK8 CSNK1D AL451085.1 ENSG00000214027 EMC7
FAM120A NRBF2 PIK3C2A RBL1 AC106712.1 HNRNPM MCRS1 MIR4479 TMCC2 ARID5B SCG2 TSLP GUCD1 ENSG00000277916 HERC4 MICOS10 TENT5C ENSG00000251151 FAM218A AJUBA UQCRC2 HNRNPA1 UGT8 WWTR1 ELOVL2-AS1
PEX14 PSG11 NSG2 APBA3 ENSG00000258571 RAB2B PLCH1-AS1 CCDC138 KPNA1 RDH5 CCDC181 TBC1D22A ENSG00000280132 ENSG00000258983 CBL NLRP1 NCK1-DT PRELID1 ENSG00000226659 ENSG00000242353 AP006621.4 ENSG00000279140 TUBA4A DPY19L2P3 ZNF546
TTC14 ZNF706 RPS12P18 TTC7A ENSG00000257818 FKBP2 DNAI3 RNASEH2A AL357314.1 URGCP ENSG00000261485 HSPA14 SLC52A3 MYPOP RAPGEF4 COQ8B WDPCP IDH3G SLC28A2-AS1 ST8SIA5 TMEM223 FBXO5 MKI67 LIMA1 SEC22B
NAV2 AMOTL1 OTOA TRMT61B TUT4 ENSG00000258677 ENSG00000277782 FAF1-AS1 CUTA PPCDC ACSL4 CXCL12 SIX1 FBXL3 AP3B1 HTR3A DOHH OPRL1 MAPK6 MT-TK LOC124904522 PDCD6IPP2 ACOT8 ANKRD13C APBA1
SLC68A1 LYSET QKI BPNT2 WDR4 AL161668.1 S100A16 ANKFY1 PSMD10 MLLT10 LINC01963 CHMP2A GDPGP1 SUCO RNU11 MTIF3 C8orf82 MLLT3 RNU6-150P SFXN2 MIR5695 SNRPB2 ENSG00000234678 ENSG00000225205 FRMD3
RNF2 ST8SIA2 RPL27P5 KAT7 CCDC59 DIXDC1 PIGB PGK1 MTRFR NFATC2IP TMEM260 ENSG00000282865 MMP23B SMOX ECI2-DT LOC107984643 RB1 NGLY1 TMEM100 SIL1 WDR89 CEP162 NOP14 ARL8B KCNT1
NECAB3 LINC02400 RAB17-DT CENPI RNA5SP528 TES TMEM106B AC011815.1 LINC01778 MOCS2 OGDH HTD2 NAPB IREB2 VILL ENSG00000261832 ENSG00000224786 YTHDC2 USP12 STX17 SNX8 SLC39A13 NCAPD2 CAPN10 EIF4A1
SLC12A5 LNCARSR B3GALT9 B4GALT6 WDR35-DT WBP11P1 DRC3 KCNK2 ENC1 FO704657.1 ATRAID THRAP3 ENSG00000197536 JAM3 MNAT1 ENSG00000257723 NDUFAF6 BFAR CDR2-DT HNRNPAB MT-TH RPLP1 BRAF MBOAT2 RAB15
RNA5SP34 IPO4 PCAT7 LRIF1 CFAP20 UBE2V1P4 ACTB FASTKD3 CRACD CHKB-DT ENSG00000256377 SAPCD2 KATNBL1 CTNNBL1 RN7SL815P IQCB1 HBEGF AC100778.3 AC241644.1 IMP4 DYNLL2-DT ZSCAN12 ZNF134 FUZ PLXNB3
FNIP1 H3C12 WSCD2 NNMT LTO1 ISYNA1 INTS14 ENSG00000279394 ARFGEF1-DT GLRX5 ASL LINC02541 NR3C2 ROR1 PRR19 PRKCA TOR3A MIR5091 PSIP1 CHEK2 AJ009632.2 UQCC2 FAF2 ANKRD13A ATP6AP1
PEX7 FAM184A CAND2 TAFAZZIN PPP2CA TPRG1L ENSG00000260498 WDR27 SREBF2 GCH1 LOC100130331 IRAK1 ZNF517 FAM131B-AS2 G2E3 RN7SK TRIM2 SCMH1 UBR2 KIF1A PSMA4 SMPD3 SELENOI STMN3 ATG4C
ZNF248 MED31 ENDOV GPATCH2 MIR22HG C19orf25 AACS TCF7L2 ATP1A1-AS1 PPM1D ENSG00000255254 BNIP3L LINC00355 CCT6A AAMDC NPFF PHF7 SCLY PELI1 USP25 LYPLA1 RIF1 PIAS1 LDAH CYP4F8
ING2 RMDN2 WDR75 ZNF383 CD101-AS1 KIAA0513 TMEM238L BRK1 ENSG00000272994 JPT2 RELA RBM45 RGS5 CASC2 PLSCR4 TANK KHDRBS2 POGLUT3 MIR548G SPATA33 CREB3L2 TBC1D8B ARL16 IQANK1 FBXO21
AC008735.2 LINC00635 MRM3 RFFL ENSG00000254553 GLYCTK LRIG2 RPL7AP31 AGAP2-AS1 MINCR FAM222A ENSG00000229582 KCTD17 ENSG00000251161 AL356019.1 NPC2 ENSG00000253945 DOC2A EXOC2 MBIP MIA3 RNA5SP211 CSTF2 CLK1 ANKRD17-DT
ZBTB26 RPS24 RAD54L DCLK1 MRPL20-AS1 MIR4697HG ENSG00000260608 DDX19A LAMTOR1 CPEB2-DT AGO1 CHMP2B ENSG00000261717 ASCC2 AC068473.5 PHLDA1-AS1 NEK9 RPL31P19 ENSG00000206145 ZMYND11 ZNF440 ENSG00000239265 RPS15AP29 RNF217-AS1 RGMB-AS1
DOCK7-DT GNB5 EIF2B3 RPL3 AL034428.1 QTRT2 NLGN1 PIANP SLC25A46 DTWD1 HLA-DMB NADSYN1 MLYCD PPP2CB CCDC86 ALDH3A2 AKNA SMIM10L1 TAP2 SLC27A5 MRPL40 HHIP RAB5IF ZNF397 INSIG1
ZNF511 ENSG00000219273 SNX9 CLASRP CSNK2A2 RFX1 NPHP1 CALN1 GCA DSTYK DLX2 AQP4-AS1 SSR4P1 NR1H3 HSDL1 AC125494.1 PRCC CALM3 LARGE2 RBCK1 RN7SKP99 ENSG00000212127 SMYD4 AC093249.2 HSD17B6
CBX2 CRB1 CHRM3-AS2 ENSG00000242242 ARRDC3 TOX2 FAM66B ENSG00000276841 MARCHF4 ZNF10 COPS7B ACY1 ZBTB14 RBM39 COX19 KRTAP5-AS1 CCDC122 RN7SKP70 ENSG00000248515 STON2 LOC124904687 MAEL AC015845.2 ENSG00000259363 GEMIN6
WWP2 FIRRE RAB14 VSIG10 METTL6 NMD3 RPL8 RNA5SP283 ENSG00000124224 GOT2 RHOA MIR181B2 RNF138 NTPCR MBD1 AC006148.1 GAMT AP003068.1 GNAQ RAET1K RPTOR ZBTB43 ERP29 LINC01255 ETS1
EMX2 ZC3H7A AL138820.1 SPATA2 REL TBC1D14 STARD3NL DTYMK DNAJB5-DT ENSG00000224680 NCAM1-AS2 AL161729.4 CEBPA KAZALD1-DT VSIG8 AL021391.1 BOLA1 WBP11 RNF144B BCAR1 LINC00632 DDX1 ZBTB3 PIP4K2A ENSG00000279584
ETFDH SETBP1 ENSG00000235214 MT-ND5 PTCD2 ATP6V0B PCBP1 ENSG00000230320 KCNK12 PNCK GPC6-AS1 COA6 ECHDC2 LOC100419700 EXOG KCNH2 AL033381.2 FASTKD2 LGI3 TEX51 HAUS2 PCGF1 TPM3 RNU2-17P ISL1-DT
SOX13 EIF4EBP3 PDIA3 RPS2P46 ZNF776 YARS1 NANS ENSG00000188460 TACC1 KIN C5orf24 ACSS2 FARS2 TBC1D23 CREB3 AC127002.2 DPH5 ZNF555 INSR ENSG00000279034 HPS1 FAAP24 AL356859.1 RIC8A RHOT2
SNRPF-DT LARP7 DYNLL1 YTHDF3 ENSG00000249514 PDCD11 STK25 ENSG00000234350 JUP ECI2 KLF3 TEX41 FAH NORAD TEN1-CDK3 STRN3 USP34-DT XRRA1 CFAP65 TERF1 TPT1 THBS3-AS1 ERBB3 ESF1 ENSG00000273025
ALKBH5 TTC32 RN7SL93P ENSG00000236153 AC016257.1 VMAC ENSG00000235042 INHBB IDH3B WIPI2 HSPA9 RSPO2 SRGNP1 ZC3H18 COX7A1 ENSG00000225183 ZNF784 LOC124902847 ARHGAP32 SLC30A4 DYNLT5 KCNIP2 SLC33A1 ZBED11 JOSD2
MPP3 PCSK4 WHAMM CPT2 ENSG00000156273 HNRNPA3P8 ENSG00000268400 MIATNB AC096947.1 ENSG00000254973 PCSK1N LIAT1 RNU6-644P FENDRR DNLZ CRACR2A LUC7L2 NDUFAF8 BIN1 ENSG00000236636 TIGD5 ZNF691-DT H2BC26 SMG1 SLC12A1
PRR29 DHX8 DOP1A FITM2 DNAH14 AC116447.1 KRTAP20-4 PAF1 ENSG00000267395 TYW3 ANKRD16 ECSIT IKZF4 CNOT2 ZNF772 ASPM AC006058.3 ENSG00000240063 REV3L CYLD-AS2 OXSM SPIRE1 ENSG00000222515 PINX1 CCDC97
GOT1-DT RNF32-DT NFKBIZ MTRR CCDC167 VPS33A AL356311.1 BICDL1 MBNL2 C17orf113 AL022724.2 TRIM4 AL139317.3 PRDM2 SERTAD2 NDUFB1 HNF4A-AS1 LAMC1 ENSG00000272869 ENSG00000272273 NOVA1 PMS2P4 TMEM158 ENSG00000237089 ANKRD34C-AS1
WEE2-AS1 USF3 GSTK1 LINC01354 TMEM177 KLHDC10 SLC16A1 RNU6-570P VAMP4 TIMM29 AL161756.1 SEC24C VPS13B-DT CLTCL1 RASGRP3 MPHOSPH6 WDR11 WDR37 MIB1 PIGT GPR183 MPND AC013565.3 SMARCA1 UBTD2
ZNF717 GTPBP2 TXNDC15 AC073842.2 CREB1 CCDC146 POU3F1 DENND5A NME1 SNORA30B RANBP9 SEC23A AP2A2 MPPE1 KDM2B LOC101927609 BAHCC1 ATP6V0E2 TMX3 ADARB1 RNU7-4P ENSG00000229703 TAOK1 BNIP1 IFNA11P
SPAG5 ENSG00000249209 GPR19 PEX5L KLHL12 ADRB1 NRSN2-AS1 ENSG00000282682 AC078909.1 ZNF843 SPINK2 C10orf88 LCP1 DPM1 AC007403.1 SND1 AL691403.2 LOC124903629 HMGA1 AC020656.1 SLC67A2 MRPS22 PPP3CA-DT RRS1 SBNO2
LPGAT1 DACH1 LOC124905716 LMO1 ITGB1BP1 GARS1 LINC01497 AP001107.3 PNKD SNAP25-AS1 AGR2 WASF1 SRP9 ILKAP ZNF529 MBD6 EPOR NCAPG CSRNP2 PLD1 AC092119.3 ENSG00000181355 ZBTB45 GCC2 HHAT
CFAP20DC MYH9 CCDC87 ENSG00000213297 H4C11 EGR1 BCHE MCTS1 DCDC1 SRP19 RNASEH1-DT ELL2 TGOLN2 TSPAN10 CLEC12B BX255925.1 CALHM2 ENSG00000269755 ZNF184 KXD1 LINC02980 ENSG00000234494 LOC780529 CDKN1C ENSG00000277524
Z97205.1 DEPDC7 RMND1 ZNF714 UBP1 SNAP29 NFKBIA UBE4B PXT1 COQ10B ZSCAN25 RPS28 ENSG00000279742 DAPK2 ZNF594-DT ZDHHC17 RARS1 CLOCK WFS1 SLC25A28 STK32C EBAG9 ENSG00000225879 LRRC8A HMGB3P22
LINC01003 HTR2A AC064801.1 RUSF1 EMD PDE4C TPST2 ZNF395 ZNF337-AS1 STX16-NPEPL1 SMARCE1 RN7SL78P PRSS27 CCDC69 LOXL1 AL359378.1 DTX3 KIF14 NOP2 HIRIP3 CUBN FAM174C MSI2 LRRC42 COQ8A
AC098649.1 RALGDS ENSG00000258539 ENSG00000215086 SEM1 AC104653.2 FABP12P1 UFC1 ZNF22-AS1 TINCR ENSG00000254791 ENSG00000252139 ZNF292 CYREN LINC02739 MRTO4 AQR MLLT6 LOC124900891 FIP1L1 CALM2 RHOF COA6-AS1 LOC124906382 LAMB1
IGF2BP2 SYNM UCK1 GTF2IRD1 ARRDC1 ENSG00000279212 HOMEZ NDUFAF5 MIDN LINC00886 CRAT PPM1J DLEU1-AS1 SDHAP1 ENSG00000237980 ENSG00000273179 CWC22 PATJ ZNF75A AC004895.1 MAPDA UBE2H THBS1 TTYH2 RPRML
AC144836.1 GTF3C1 CLGN CCDC163 RNU6-281P NABP1 MAP3K21 C22orf23 APC MIR2113HG TVP23B CHAMP1 ANLN DESI2 NCOA2 ENSG00000279407 LOC105370921 CD2AP AP3S2 RNVU1-15 ENSG00000254170 GRK4 PRECSIT TBX4 CYP26B1
THUMPD1 MRPL27 RNF167 CCDC171 AQP11 LOC107984851 SEC14L5 HENMT1 KARS1 ENSG00000255236 BCDIN3D FBXW5 CATSPERB SLC27A4 KIAA0930 LTN1 NECAB2 AMPD3 RUSC1-AS1 CENPO MIR6080 NDST1 COQ7-DT PDE7B-AS1 SPRING1
ACSF3 MAFA ENSG00000233848 AREL1 CENPT AL137244.1 C1orf52 RPL10A TNPO3 PHF13 ENSG00000283495 TYW5 TMEM192 PRR11 ARL2-SNX15 ENSG00000253535 TSC22D4 THG1L LINC01775 CHST14 NDUFS3 CHAC1 ANKK1 LRRC47 ENSG00000269533
DPF1 SLC25A35 PHIP AC135050.5 SLC31A2 LOC124900223 TRIP4 MRPL35 COIL TUBA1C SLC12A5-AS1 STRIP2 CLDND1 ENSG00000251604 ADGRG2 CEACAM21 DIRC3 SPAG1 BLM DDI2 ENSG00000279166 FAM131B BX284668.6 CCDC18 GRM2
ENSG00000279752 MIR133A1HG ANKRD27 TATDN1 TNPO1 ARK2C FAR1 CALM1 LHX2 ARPC4 SNRPA1-DT RNF11 PLSCR4P1 GLRA2 HOXA7
